Disease: Leydig cell hypoplasia
Species: Caenorhabditis elegans
Database: Alliance of Genome Resources disease annotations
Description: A pseudohermaphroditism that has material basis in homozygous or compound heterozygous mutation in the LHCGR gene on chromosome 2p16.3.
Identifier: DOID:0112259
Synonyms: 46,XY Disorder of Sex Development Due To LH Defects; 46,XY disorder of sex development due to LH resistance or LHB deficiency; 46,XY disorder of sex development due to luteinizing hormone resistance or luteinizing hormone beta subunit deficiency; 46,XY DSD due to LH resistance or LHB deficiency; 46,XY DSD due to luteinizing hormone resistance or luteinizing hormone beta subunit deficiency; Leydig Cell Agenesis
Parent terms: is a autosomal recessive disease; is a pseudohermaphroditism; is a 46, XY Disorders of Sex Development
Evidence codes: IEA electronic annotation

Associated genes (1):
- fshr-1 (G-protein coupled receptors family 1 profile domain-containing protein): implicated via orthology, IEA based on LHCGR (Hsa)
